Set: hsa-miR-1257
Species: Homo sapiens
Database: Harmonizome dataset TargetScan Predicted Nonconserved microRNA Targets
Description: microRNA 1257. microRNAs (miRNAs) are short (20-24 nt) non-coding RNAs that are involved in post-transcriptional regulation of gene expression in multicellular organisms by affecting both the stability and translation of mRNAs. miRNAs are transcribed by RNA polymerase II as part of capped and polyadenylated primary transcripts (pri-miRNAs) that can be either protein-coding or non-coding. The primary transcript is cleaved by the Drosha ribonuclease III enzyme to produce an approximately 70-nt stem-loop precursor miRNA (pre-miRNA), which is further cleaved by the cytoplasmic Dicer ribonuclease to generate the mature miRNA and antisense miRNA star (miRNA*) products. The mature miRNA is incorporated into a RNA-induced silencing complex (RISC), which recognizes target mRNAs through imperfect base pairing with the miRNA and most commonly results in translational inhibition or destabilization of the target mRNA. The RefSeq represents the predicted microRNA stem-loop. [provided by RefSeq, Sep 2009] (NCBI Entrez Gene Database, 100302168)
Link: http://www.targetscan.org/cgi-bin/targetscan/vert_70/targetscan.cgi?mirg=hsa-miR-1257
Set type: microRNA
Association: target gene-microRNA associations predicted using nonconserved miRNA seed sequences
Measurement: association by computational motif search

Genes (430):
NDN, RERGL, GPBP1L1, CLEC4C, SDHAF3, KIF5B, TMED2, MAN2A2, CREM, PHYH, ERH, ARHGAP42, IL5RA, SCNM1, TP53I11, FAM120A2P, MOSMO, ZFX, ATG12, NFKBIZ, TNFAIP8L2-SCNM1, MGST1, TSPAN32, RGSL1, AKR1D1,
SUB1, SKA3, TRPC5OS, H3-5, PIKFYVE, PDZD7, MEOX1, GLIPR1, CD300E, MANSC1, ZNF17, CLGN, ZNF662, GP5, DPEP3, IL26, SDR9C7, NAB1, CLDN2, ATP6V0A2, ZNF639, ARHGAP1, NGDN, SPOCK2, MYF6,
VWDE, METTL6, ARHGEF26, EIF1B, TRIM37, RAPGEF5, NRG1, ZNF512, XRCC4, PAN3, GPR37, NT5E, AIRE, XKRX, CPS1, PRMT2, NXPE4, TRIM34, RNF39, CYP7A1, SELENOF, MACROH2A2, HSPA13, RNF2, GABRR1,
NLRP2, ZNF84, NDST3, STK33, SEPTIN6, UEVLD, CNGB3, SAMD9L, REP15, EPHA3, IGF1R, MYCBP2, TRIM6-TRIM34, GSKIP, IGFBP1, CIT, PGM1, RPS6KA6, ZNF808, TRIM67, ZSCAN23, RO60, MAN2B2, CBLB, PIK3C2A,
CXCL5, RNF13, CRACR2A, OSMR, AKAP7, ZNF554, LMO3, RND1, USO1, POU4F1, ANO8, MASP1, CFDP1, IFNLR1, KGD4, TUFM, DLX6, CDKN2A, TMED5, ZNF460, TAT, MAF, PTGR1, TRAK1, GALNT3,
MEFV, KLHDC7B, SPARC, MLKL, ANKRD27, RPL37, RFK, OXA1L, TNFRSF21, TOR1AIP2, PARP15, ZNF425, TRPM3, AGPAT5, NCAPG, COL5A2, ZNF468, VWA2, NFX1, FCAMR, PIGA, DIO3, CA10, PDE11A, CBLN1,
EMSY, PIWIL1, EMX1, MTX2, CRNKL1, PLPPR5, SEMA3E, CANX, GMDS, ILF3, BET1, SPSB4, FBLIM1, ITGA5, SLC1A2, SLC31A2, NADK2, ANKZF1, SMIM13, TBC1D1, MYPN, CXCL6, THRB, ZBTB34, GASK1B,
STK17A, VEGFD, CYSLTR2, RUNX2, YTHDF3, SAMTOR, TBC1D12, IL12A, RRAGD, NCR3LG1, DRC8, CCDC88A, ZNF543, KCNT2, ZNF706, ODF2L, LCN1, LCE1E, ZNF169, SCNN1G, SIDT1, CUL2, THEMIS, CADM2, LHFPL3,
HLA-DPA1, CUL3, RFX2, NICN1, POLQ, PTDSS1, XPOT, ZNF519, PCMT1, ENTPD7, DAAM1, KCTD9, PYGL, LIFR, SESN1, MSTN, KLF10, NDUFA12, BRK1, SART3, OGN, SCN2A, CDC6, DMTF1, SUCLG2,
PTPRC, ZNF558, DHFR, GPR82, PCCB, PPTC7, SOX1, DNAJB4, SPON1, TENM4, POU5F2, ZNF549, MRPS23, FOXE1, CLDND1, ARPP19, EXTL2, CD109, DELE1, AKAP17A, NFAT5, TMPRSS13, TMEM252, EXOSC2, SP100,
ADCY9, NCAM2, TUBD1, NYAP1, STXBP5L, UBL3, NUP210, POU5F1, NUP98, STAR, ATP6V0A1, SVIL, MIER1, LOC100132146, NCAN, SPAG16, PDLIM3, MYH15, ASXL2, LOC100507462, GIMAP6, PHIP, CSRNP3, TNFAIP1, TSEN2,
ZDHHC3, PABIR3, ALDOB, POU5F1B, RAB4A, PNPLA4, RPGR, BCL2L13, PLPP7, HMGCS1, MTPAP, RNF14, UPK1A, PARPBP, USP3, ESR1, KRTAP3-3, PGLYRP4, HDAC11, WDR33, GNA12, GNAI3, WIPF1, ANKRA2, PTHLH,
NCR3, CFAP74, SH3GL1, NRSN1, SNAP29, ZNF75A, DCP1A, PIPOX, DEUP1, FAM3C, LONRF2, IFI44L, TNPO3, TPD52, MTFR1, DSC1, LBR, PAX8, SAYSD1, SRRM4, WFDC5, TTL, RHOBTB3, PRRG1, LHFPL1,
CDC20B, CRACD, UBTD2, SGO1, SEPTIN8, TRPM8, ZNF778, DPP8, BLTP3A, CARNS1, BRF2, HS6ST2, MNDA, CCDC191, GRSF1, LYPLAL1, CNOT11, BRAF, MTMR9, ANK2, TRPA1, MSL3, AAGAB, MCM10, SLC9A9,
SRP72, ZNF614, SBF2, OPTN, MAP3K2, DYRK2, LZTFL1, COG5, STS, ZNF274, PKHD1L1, ASAP2, CD1C, CES2, RALB, ANGEL2, KRT28, GLYAT, UGT3A1, C3orf70, FMNL2, CD300LD-AS1, FOSL2, TCOF1, STAP1,
A1CF, JMY, GAS2, DCAF12L2, IQCH, HSPA12A, PHF20L1, CCNJ, CFAP91, PCP4L1, LYPD8, USP54, CLEC5A, CHMP3, KRT77, HMGCR, GRPEL2, PRCP, TARS1, SLC27A4, UQCRFS1, EGFLAM, SOCS4, SVEP1, NIPAL1,
RNF103-CHMP3, RNASE9, ERAP1, ARHGAP20, CTCFL, PAX3, PPP2CA, GSPT1, CORO1A, CREBL2, MYD88, INPP1, GDA, GHSR, TBPL1, CD44, ERMP1, APAF1, CDS1, FRYL, LRAT, SHC4, MFAP3, SPRTN, CHP1,
SPAG9, CYP2B6, NCKAP1, C4orf46, DCDC2
